GO term: signaling receptor activator activity
Species: Gallus gallus
Database: Gene Ontology annotations
Description: The function of interacting (directly or indirectly) with receptors such that the proportion of receptors in the active form is increased.
Identifier: GO:0030546
Synonyms: signalling receptor activator activity
Parent terms: is a signaling receptor regulator activity; is a molecular function activator activity
Child terms with annotated genes: transmembrane receptor protein tyrosine kinase activator activity (8); receptor ligand activity (385)
Aspect: molecular function
Further genes annotated only to more specific terms: 386
Evidence codes: IBA biological aspect of ancestor; IEA electronic annotation

Genes annotated directly (1):
- APP (amyloid beta precursor protein): enables, IBA

Genes annotated directly: enables, IEA (4):
AGRN, JAK2, PARK7, PRKCE
